# LINC02401

Organism: Homo sapiens
Source: Enrichr library lncHUB lncRNA Co-Expression
Set type: genes whose expression correlates most with the named gene across public RNA-seq samples
Resource: https://amp.pharm.mssm.edu/lnchub/

Genes (100):
A1BG, ABHD15, ADH4, ADI1, ANG, APCS, APOA5, APOC4, APOF, ARL1, ASCL1, ASPDH, C17orf100, C6, C8A, C8B, C8G, C9, CA5A, CABP7, CCDC38, CDO1, CFC1, CFC1B, CMKLR1,
COL15A1, CYP2A13, CYP2B6, DCD, DHODH, DPM2, F9, FGF14, FGL1, FUOM, GIPR, GPR119, GPR142, GPR26, GYS2, H2BC1, HAMP, HAO1, HP, HPR, HPX, HS3ST3B1, IL27, IRX2, ITIH4,
KCNA5, KERA, KLKB1, LACRT, LEAP2, LPA, MASP2, MAT1A, MBL2, MEP1B, MOV10L1, NDUFA12, NEUROG3, NOS1, NUDT7, ORM2, PEMT, PIP, PLGLB1, PLGLB2, PON1, PRND, PROC, PROZ, RBAK-RBAKDN,
RDH16, RIPPLY1, RNASE4, RPH3AL, RTBDN, RXFP4, SAA2-SAA4, SAA4, SERPINA10, SERPINA11, SERPINA2, SLC13A5, SLC25A47, SLC27A2, SLC27A5, SLC38A4, SLITRK6, SOD3, STAB2, TAT, THPO, TMEM252, TTC36, TTC39C, TTR
